Organism: Homo sapiens
Source: Probes & Drugs

Targets (4):
- CYP11B1 (cytochrome P450 family 11 subfamily B member 1): cellular pActivity 6.68
- CYP11B2 (cytochrome P450 family 11 subfamily B member 2): cellular pActivity 6.32
- CYP17A1 (cytochrome P450 family 17 subfamily A member 1): biochemical pActivity 4.97
- CYP19A1 (cytochrome P450 family 19 subfamily A member 1): biochemical pActivity 6.47

Compound: PD178950
